# GOBP_THYROID_HORMONE_GENERATION

Organism: Homo sapiens
Source: MSigDB 2026.2.Hs, GO biological process

thyroid hormone generation

Members (18):
HPN, PAX8, DUOX1, FOXE1, CTSB, DUOX2, TG, DIO2, SLC5A5, DUOXA2, GATA3, DUOXA1, DIO1, CPQ, CTSK, SLCO1C1, SLC26A7, TPO

Exact source: GO:0006590
